Organism: Candida albicans SC5314
Source: Candida Genome Database phenotype annotations

Genes whose perturbation gives this phenotype (2):
- SSK2 (mitogen-activated protein kinase kinase kinase): null, homozygous diploid, classical genetics PMID:17804815
- HOG1 (mitogen-activated protein kinase): null, homozygous diploid, classical genetics PMID:17804815; null, homozygous diploid, classical genetics PMID:15229284

Phenotype: resistance to chemicals: decreased (arsenic)
Parent terms: is a resistance to chemicals: decreased
